Mouse 267 SUB-ProS
Mus musculus, Enrichr library Allen Brain Atlas 10x scRNA 2021

Set type: marker genes of a cell type
Resource: https://portal.brain-map.org/

Up-regulated or higher (124):
Zfp710, Gmds, Nus1, Rplp2, Hacd2, Nudc, Sdhb, Stt3b, Nf2, Mitf, Ankrd13c, Tcerg1l, Glra3, Ndufv2, Tmx3, Dlg3, Dnmbp, Chst8, Ets2, Mia2, Rab22a, Otud4, Zzef1, Gfpt1, Armcx3,
Ppp1r14c, Garem1, St8sia1, Flnb, Senp7, Ddhd1, Nab1, Epha10, Dexi, Ndn, Chic1, Slitrk1, Fndc4, Srgap1, Iqsec3, Stac, Synrg, Ecd, Tmed7, Wdfy2, Arid5b, Cfap36, Dnah9, B230217C12Rik, Hnrnph2,
Tceal8, Slc60a1, Fam98a, Scg3, Lcorl, Ldhb, Ksr1, Fam78b, Spcs1, Tspan9, Tmem35a, Hspa9, Alg10, Pde1c, Rnf103, Ptpn9, Fosl2, Tmem94, Rpl36al, Stip1, Kcnk10, Rap1b, Sntg2, Blcap, Gk,
Bmpr1a, Pkd2, Ssx2ip, Snx25, Lgalsl, Pou6f1, Golph3, Vcpip1, Eif2s3x, Isca1, Retreg1, Rnf41, Snx24, Rnf128, Gpc5, Pip4k2b, Chst2, Acsl4, Tmem200a, Thoc2, Ap3b2, Samtor, Cdh6, Pcbp3, Prkar2a,
Tmem33, Spcs3, Fbxo33, Inafm2, Plpp6, Zfp260, Cyld, Lysmd2, Zng1, Pole4, Sgsm3, Bcat1, Pcca, ADSS, Tmem258, Rimklb, Efnb2, Rab21, Dtnbp1, Vamp1, Stk3, Ndufa3, Cds1, Ankrd37

Down-regulated or lower (18):
- Arfgef3 (ARFGEF family member 3)
- Atp8a1 (ATPase phospholipid transporting 8A1)
- Bend6 (BEN domain containing 6)
- Cadm3 (cell adhesion molecule 3)
- Chl1 (cell adhesion molecule L1-like)
- Dgkh (diacylglycerol kinase, eta)
- Elavl2 (ELAV like RNA binding protein 2)
- Foxn3 (forkhead box N3)
- Gas7 (growth arrest specific 7)
- Glp2r (glucagon-like peptide 2 receptor)
- Hecw1 (HECT, C2 and WW domain containing E3 ubiquitin protein ligase 1)
- Lsamp (limbic system-associated membrane protein)
- Nxph1 (neurexophilin 1)
- Rims1 (regulating synaptic membrane exocytosis 1)
- Spock1 (sparc/osteonectin, cwcv and kazal-like domains proteoglycan 1)
- Tut4 (terminal uridylyl transferase 4)
- Xkr4 (XK related 4)
- Zeb2 (zinc finger E-box binding homeobox 2)
